Organism: Mus musculus
Source: Rat Genome Database disease ontology annotations
Evidence codes: IAGP association of genotype and phenotype; IMP mutant phenotype; ISO sequence orthology

Genes annotated directly (14):
- Met (met proto-oncogene, receptor tyrosine kinase): ISO from ClinVar PMID:25741868
- Men1 (multiple endocrine neoplasia 1): IAGP from MouseDO; ISO PMID:16563611; ISO from ClinVar PMID:20566584
- Foxg1 (forkhead box G1): ISO from ClinVar PMID:19564653
- Casr (calcium-sensing receptor): IAGP from MouseDO; IMP PMID:12671052; ISO from CTD PMID:11589681; 1 more
- Pth1r (parathyroid hormone 1 receptor): ISO from CTD PMID:11014383
- Cdc73 (cell division cycle 73, Paf1/RNA polymerase II complex component): IAGP from MouseDO
- Gnas (GNAS complex locus): ISO from ClinVar PMID:11600516
- Alpl (alkaline phosphatase, liver/bone/kidney): ISO from ClinVar PMID:10332035
- Myc (Myc proto-oncogene, bHLH transcription factor): ISO PMID:17047023
- Trpv6 (transient receptor potential cation channel, subfamily V, member 6): ISO from ClinVar PMID:25741868
- Cyp27b1 (cytochrome P450, family 27, subfamily b, polypeptide 1): IMP PMID:11416220
- Ccnd1 (cyclin D1): ISO from CTD PMID:21541686
- Prelp (proline arginine-rich end leucine-rich repeat): ISO from ClinVar PMID:25741868
- Gata3 (GATA binding protein 3): ISO from ClinVar PMID:14985365

Further genes annotated to more specific terms (18):
Abcg2 Acp5 Ccn6 Cdkn1b Col4a4 Crp Eng Gcm2 Il6 Kl Mir30e Pin1 Ptger2 Ptgs2 Pth Tnfrsf11b Vdr Zfx

Disease: hyperparathyroidism
A parathyroid gland disease characterized by an overactivity of the parathyroid glands, leading to an excess of parathyroid hormone in the body.
Identifier: DOID:13543
Parent terms: is a parathyroid gland disease
Child terms with annotated genes: primary hyperparathyroidism (10); secondary hyperparathyroidism (16); Transient Neonatal Hyperparathyroidism (1)
